# lysophosphatidylcholine flippase activity (GO:0140348)

Organism: Mus musculus
Source: miEAA, GO Annotations indirect mature

microRNAs (1):
- mmu-miR-34b-5p
